Curated gene-disease associations, Comparative Toxicogenomics Database
Organism: Homo sapiens
Each line gives the genes, then the name.

AIP (OMIM 102200) -> PITUITARY ADENOMA 1, MULTIPLE TYPES
ZRS (OMIM 174500) -> POLYDACTYLY, PREAXIAL II
CLP1 (OMIM 615803) -> PONTOCEREBELLAR HYPOPLASIA, TYPE 10
EXOSC3 (OMIM 614678) -> PONTOCEREBELLAR HYPOPLASIA, TYPE 1B
EXOSC8 (OMIM 616081) -> PONTOCEREBELLAR HYPOPLASIA, TYPE 1C
SEPSECS (OMIM 613811) -> PONTOCEREBELLAR HYPOPLASIA, TYPE 2D
VPS53 (OMIM 615851) -> PONTOCEREBELLAR HYPOPLASIA, TYPE 2E
TSEN15 (OMIM 617026) -> PONTOCEREBELLAR HYPOPLASIA, TYPE 2F
TSEN54 (OMIM 225753) -> PONTOCEREBELLAR HYPOPLASIA, TYPE 4
TOE1 (OMIM 614969) -> PONTOCEREBELLAR HYPOPLASIA, TYPE 7
CHMP1A (OMIM 614961) -> PONTOCEREBELLAR HYPOPLASIA, TYPE 8
AMPD2 (OMIM 615809) -> PONTOCEREBELLAR HYPOPLASIA, TYPE 9
PMVK (OMIM 175800) -> POROKERATOSIS 1, MULTIPLE TYPES
MVD (OMIM 614714) -> POROKERATOSIS 7, MULTIPLE TYPES
SLC17A9 (OMIM 616063) -> POROKERATOSIS 8, DISSEMINATED SUPERFICIAL ACTINIC TYPE
FDPS (OMIM 616631) -> POROKERATOSIS 9, MULTIPLE TYPES
F5 (OMIM 614389) -> PREGNANCY LOSS, RECURRENT, SUSCEPTIBILITY TO, 1
F2 (OMIM 614390) -> PREGNANCY LOSS, RECURRENT, SUSCEPTIBILITY TO, 2
ANXA5 (OMIM 614391) -> PREGNANCY LOSS, RECURRENT, SUSCEPTIBILITY TO, 3
BUB1B (OMIM 176430) -> PREMATURE CHROMATID SEPARATION TRAIT
MCM8 (OMIM 612885) -> PREMATURE OVARIAN FAILURE 10
ERCC6 (OMIM 616946) -> PREMATURE OVARIAN FAILURE 11
SYCE1 (OMIM 616947) -> PREMATURE OVARIAN FAILURE 12
MSH5 (OMIM 617442) -> PREMATURE OVARIAN FAILURE 13
STAG3 (OMIM 615723) -> PREMATURE OVARIAN FAILURE 8
HFM1 (OMIM 615724) -> PREMATURE OVARIAN FAILURE 9
DNA2 (OMIM 615156) -> PROGRESSIVE EXTERNAL OPHTHALMOPLEGIA WITH MITOCHONDRIAL DNA DELETIONS, AUTOSOMAL DOMINANT 6
RNASEH1 (OMIM 616479) -> PROGRESSIVE EXTERNAL OPHTHALMOPLEGIA WITH MITOCHONDRIAL DNA DELETIONS, AUTOSOMAL RECESSIVE 2
TK2 (OMIM 617069) -> PROGRESSIVE EXTERNAL OPHTHALMOPLEGIA WITH MITOCHONDRIAL DNA DELETIONS, AUTOSOMAL RECESSIVE 3
DGUOK (OMIM 617070) -> PROGRESSIVE EXTERNAL OPHTHALMOPLEGIA WITH MITOCHONDRIAL DNA DELETIONS, AUTOSOMAL RECESSIVE 4
SCN5A (OMIM 113900) -> PROGRESSIVE FAMILIAL HEART BLOCK, TYPE IA
EPHB2 (OMIM 603688) -> PROSTATE CANCER/BRAIN CANCER SUSCEPTIBILITY
PSMB8 (OMIM 256040) -> PROTEASOME-ASSOCIATED AUTOINFLAMMATORY SYNDROME 1
F2 (OMIM 613679) -> PROTHROMBIN DEFICIENCY, CONGENITAL
ALAS2 (OMIM 300752) -> PROTOPORPHYRIA, ERYTHROPOIETIC, X-LINKED
OCLN (OMIM 251290) -> PSEUDO-TORCH SYNDROME 1
KLHL3 (OMIM 614495) -> PSEUDOHYPOALDOSTERONISM, TYPE IID
CUL3 (OMIM 614496) -> PSEUDOHYPOALDOSTERONISM, TYPE IIE
TERT (OMIM 614742) -> PULMONARY FIBROSIS AND/OR BONE MARROW FAILURE SYNDROME, TELOMERE-RELATED, 1
TERC (OMIM 614743) -> PULMONARY FIBROSIS AND/OR BONE MARROW FAILURE SYNDROME, TELOMERE-RELATED, 2
